antigen binding
Canis lupus familiaris, Gene Ontology annotations

Binding to an antigen, any substance which is capable of inducing a specific immune response and of reacting with the products of that response, the specific antibody or specifically sensitized T-lymphocytes, or both. Binding may counteract the biological activity of the antigen. Antigen binding by an MHC protein complex allows the antigen to be displayed to a T cell or NK cell.

Identifier: GO:0003823
Parent terms: is a binding
Child terms with annotated genes: lipid antigen binding (4); peptide antigen binding (32); protein antigen binding (2)
Aspect: molecular function
Evidence codes: IBA biological aspect of ancestor; IEA electronic annotation

Genes annotated directly (4):
- FCN2 (ficolin 2): enables, IBA; IEA
- GP2 (glycoprotein 2): enables, IEA
- TOPORS (TOP1 binding arginine/serine rich protein, E3 ubiquitin ligase): enables, IEA
- TSPAN4 (tetraspanin 4): enables, IEA

Genes annotated directly: enables, IBA (49):
- A0A8I3S934
- A0A8I3PRE1
- A0A8I3NRC4
- A0A8I3PWK4
- A0A8I3NWR3
- A0A8I3PVB5
- A0A8I3PL11
- A0A8I3P4Y5
- A0A8I3P941
- A0A8I3S9C3
- P01874
- A0A8I3PXN9
- P01785
- A0A8I3S0K3
- A0A8I3QF04
- A0A8I3PVG3
- A0A8I3PVC4
- A0A8I3QE86
- A0A8I3PTN6
- A0A8I3P3T7
- A0A8I3P8U3
- A0A8I3PUP2
- A0A8I3QCV8
- A0A8I3QD99
- A0A8I3S6H5
- A0A8I3P501
- IGHM
- A0A8I3P4X4
- A0A8I3PDU9
- A0A8I3P2V1
- A0A8I3SAS7
- A0A8I3S0G9
- A0A8I3PUS1
- A0A8I3P0H3
- A0A8I3P2N6
- A0A8I3PD67
- A0A8I3PUN5
- A0A8I3PXQ9
- A0A8I3PQA6
- A0A8I3PT15
- A0A8I3PV91
- A0A8I3PJN5
- A0A8I3PYF1
- A0A8I3P2M2
- A0A8I3Q5E2
- A0A8I3P6V2
- P01784
- A0A8I3SAS3
- A0A8I3PUA5

Further genes annotated to more specific terms (38):
TAPBP P18466 DLA88 A0A8I3QZI7 PSAP A0A8I3PTF6 MAML1 A0A8I3P4A1 A0A8I3PIL1 A0A8I3Q620 DHCR24 DLA-79 A0A8I3PDV2 DLA-12 A0A8I3MJ53 A0A8I3MZ69 B2M KLRD1 HLA-DQB2 HLA-DMB TRAV29DV5 A0A8I3RZ11 A0A8I3NRG2 A0A8I3PB96 HLA-DOA
A0A8I3P6S7 CD1D DLA-DQA1 LOC119876868 TRAV24 HLA-DMA CD1B TAP2 CD1A8 LCK A0A8I3MYZ0 A0A8I3QCF9 DLA-DRB1
